GO term: pyrroline-5-carboxylate reductase activity
Species: Aspergillus nidulans FGSC A4
Database: Gene Ontology annotations
Description: Catalysis of the reaction: L-proline + NADP+ = 1-pyrroline-5-carboxylate + NADPH + H+.
Identifier: GO:0004735
Parent terms: is a oxidoreductase activity, acting on the CH-NH group of donors, NAD or NADP as acceptor
Aspect: molecular function
Evidence codes: IBA biological aspect of ancestor; IEA electronic annotation

Genes annotated directly: enables, IBA; IEA (4):
ANIA_07387, ANIA_06025, ANIA_09279, ANIA_04355
